GASTROINTESTINAL TRACT
Homo sapiens, Enrichr library TISSUES Experimental 2025

Set type: genes or proteins expressed in a tissue or cell type
Resource: https://tissues.jensenlab.org/Search

Genes (1092):
A2M, AADACL4, AARS1, ABCA12, ABCC12, ABCC2, ABCG4, ABCG8, ABHD2, ABRA, ACADVL, ACCSL, ACER1, ACO2, ACOT6, ACSM1, ACSM4, ADAD1, ADAD2, ADAM29, ADAM30, ADAMTSL2, ADGRD2, ADGRG3, ADIG,
AFG3L2, AFM, AGBL1, AGRN, AGRP, AGTR2, AHSP, AIM2, AIRE, AJAP1, AKAIN1, ALDH1A1, ALLC, ALOXE3, AMDHD1, ANAPC16, ANGPTL4, ANKRD20A1, ANKRD33B, ANKRD34B, ANKUB1, ANP32B, ANPEP, AOC2, AP1G1,
APOA5, APOBEC3A_B, APOBR, APOL5, AQP10, AQP11, AQP9, ARCN1, ARHGEF28, ARL6IP1, ARMH1, ARRDC4, ARRDC5, ASAH2, ASAH2B, ASB10, ASCL4, ASIC2, ASMT, ASTL, ATN1, ATP13A2, ATP1B1, ATP1B4, ATP5F1A,
ATP5PD, ATP6V0E1, ATXN3L, B3GNT8, B4GALNT2, BAAT, BANF2, BBOX1, BEND4, BEST3, BEX3, BIRC7, BMP2, BPIFB2, BPIFB3, BPIFB6, BRINP2, BSPH1, BSX, BTG1, C1QL2, C1QL3, C1QTNF12, C4A, C4B,
C8B, CA2, CABP5, CABP7, CABS1, CACNA1F, CACNG1, CACNG5, CACNG7, CALCR, CALHM3, CALHM6, CALN1, CAMK1G, CAMK2N2, CAMKV, CANX, CAP1, CAPZA3, CAPZB, CAVIN1, CBLIF, CBR1, CCDC15, CCDC160,
CCDC172, CCDC182, CCDC47, CCL24, CCL3, CCR1, CCT3, CD164, CD19, CD1B, CD300E, CD300LD, CD33, CD9, CDC20B, CDCA3, CDH17, CDH18, CDH8, CDH9, CDHR4, CDKL4, CEBPZOS, CECR2, CELSR3,
CES5A, CFAP157, CFAP299, CFAP47, CHRNA1, CHRNA4, CHRNB3, CHST8, CIB3, CIB4, CILP2, CIMAP1B, CIMIP2A, CKAP4, CKB, CLCA1, CLDN18, CLDN2, CLEC18A, CLEC18B, CLEC2A, CLEC4A, CLEC4C, CLIC1, CLPSL2,
CLTC, CLVS1, CLXN, CNBD2, CNGB1, CNN3, CNPY1, CNTF, CNTN5, CNTN6, CNTNAP3B, COL20A1, COL6A2, COL6A3, COL6A6, COLEC10, COPB2, CORO1A, CORO7-PAM16, COX4I1, COX8C, CPO, CREG1, CRH, CSRNP3,
CST9, CT83, CTSE, CXCL3, CYLC1, CYP3A5, DACH2, DACT2, DAZAP2, DBNL, DBX1, DCAF5, DCAF8L1, DCC, DCDC2C, DCST1, DCSTAMP, DDOST, DDX17, DEFA6, DEFB115, DEFB118, DEFB121, DEFB127, DEFB129,
DEFB135, DENND1C, DENND2C, DES, DGKI, DGKQ, DISP3, DLGAP2, DLX2, DLX3, DLX4, DMRTA2, DNAAF1, DNAAF3, DNAAF6, DNAJC13, DNM2, DNMT3L, DPPA2, DPYSL2, DRC7, DRD1, DRD2, DRD4, DSG2,
DSTN, DUOXA2, DYNC1LI2, DYNLL2, DYNLT5, ECH1, ECHS1, ECRG4, ECT2L, EDA, EDAR, EDDM3B, EEF2, EFCAB10, EFCAB12, EFCAB3, EFHB, EHF, EHMT1, EIF2S3B, EIF3CL, EIF3E, EIF4A1, EIF4A2, EIF4E1B,
EMX1, EN1, ENO1, ENTPD8, EPAS1, EPB41, ERCC5, ERCC6L, ERP29, ETS1, ETV5, EXD1, F7, FABP5, FABP6, FAM120AOS, FAM131C, FAM133A, FAM151B, FAM216B, FAM221B, FAM78B, FAM9B, FBL, FBN3,
FBXL6, FBXW12, FCAR, FCGBP, FCRLA, FFAR2, FFAR3, FGA, FGF5, FITM1, FLOT1, FMO1, FNDC11, FNDC8, FOLH1, FOXC2, FOXD3, FOXN1, FOXS1, FREM2, FRMD7, FRMPD2, FSCB, FSIP1, FSTL4,
FXYD5, FZD10, GABRA4, GABRB1, GAD1, GARIN1B, GARIN3, GARIN4, GARIN6, GBX2, GCNT4, GCSAML, GDF10, GDF15, GDF5, GDF6, GDI2, GFI1B, GFRAL, GGTLC1, GHRL, GJC3, GJD2, GJD4, GLIPR1L2,
GLIS1, GLT6D1, GOLT1A, GOT1L1, GPIHBP1, GPR12, GPR137C, GPR139, GPR150, GPR152, GPR173, GPR21, GPR22, GPR3, GPR31, GPR45, GPR83, GPR88, GPRC5C, GRM1, GRM3, GRM7, GRXCR1, GSG1L, GSX1,
GUCA1B, GUCY1A2, H1-3, H1-6, H2AP, H4C7, HADHA, HBA2, HBG1, HBZ, HDGFL2, HDX, HEPACAM, HEPACAM2, HES3, HESX1, HHIPL2, HIF1A, HIGD1B, HJV, HLA-B, HLA-DOB, HMG20B, HMGB1, HMHB1,
HMX2, HNRNPA1L2, HNRNPA2B1, HNRNPA3, HNRNPK, HNRNPM, HOXA1, HOXC5, HOXC8, HOXD13, HROB, HS3ST5, HSD17B11, HSP90AB1, HSP90B1, HSPA1A, HSPA1B, HSPA5, HSPA9, HSPD1, HTR1A, HTR1E, HUS1B, IER3, IFITM5,
IFNA1, IFNA10, IFNA13, IFNA14, IFNA16, IFNA17, IFNA2, IFNA21, IFNA4, IFNA5, IFNA6, IFNA7, IFNA8, IFNB1, IFNE, IGDCC3, IGFN1, IGSF1, IGSF22, IL13, IL20, IL20RB, IL2RB, IL36B, ILDR2,
IMMP1L, INS-IGF2, INSYN2B, IP6K3, IQSEC3, IRX6, ITGB1, ITGB3, IZUMO2, IZUMO3, JOSD2, JPH3, KARS1, KASH5, KBTBD13, KCNE5, KCNG2, KCNIP1, KCNJ16, KCNJ6, KCNN2, KCNQ3, KCNS2, KCTD8, KDM4E,
KDM8, KEL, KERA, KHDC1, KHDC3L, KIAA0319, KIAA2012, KIF6, KIRREL3, KLF10, KLF5, KLHL30, KLHL31, KLK14, KLK6, KLRG2, KMT2E, KRT12, KRT13, KRT16, KRT18, KRT19, KRT2, KRT26, KRT27,
KRT28, KRT3, KRT36, KRT37, KRT38, KRT6C, KRT74, KRT75, KRT77, KRT78, KRT81, KRT84, KRT85, KRT86, KRTAP21-3, KRTAP22-1, KRTAP23-1, KRTAP24-1, KRTAP3-3, KRTAP8-1, KY, LAMP5, LAP3, LCE3D, LCE3E,
LCE5A, LCNL1, LCT, LDAF1, LEKR1, LENEP, LGALS4, LGI3, LGSN, LHFPL1, LHX2, LINGO4, LIX1, LKAAEAR1, LMOD2, LOXHD1, LPAR3, LPAR4, LRFN2, LRIT2, LRIT3, LRRC3, LRRC31, LRRC38, LRRC3B,
LRRC43, LRRC4B, LRRC53, LRRC72, LRRC73, LRRC74A, LRRC75B, LRRTM3, LRTM1, LTB, LYG2, LYPD2, LYZL1, LYZL2, M1AP, MACROH2A1, MAGEA11, MAGEB1, MAGEB10, MAGEB16, MAGEB17, MAP3K19, MAP4K1, MARCHF10, MAZ,
MC4R, MCAM, MCCD1, MCF2L2, MCHR1, MCIDAS, MCMDC2, MDH2, MEGF11, MEIG1, MEIOB, METTL21C, MGAT5B, MIER3, MINAR2, MKX, MMD2, MMP26, MPEG1, MPO, MPPED2, MPRIP, MRGPRD, MRGPRE, MRLN,
MS4A1, MS4A5, MSANTD1, MSH4, MSL1, MT1F, MT1H, MTMR11, MTUS2, MUC21, MUC6, MYF6, MYH1, MYH8, MYO10, MYO1H, MYO3B, MYPN, MYRFL, NAALADL1, NACA, NAGS, NANS, NARS1, NCKAP1,
NDST3, NDUFA10, NDUFA9, NDUFC1, NDUFS2, NDUFV1, NEU2, NEUROD4, NEUROG2, NEXMIF, NGEF, NHLH1, NKG7, NKPD1, NKX1-1, NKX3-2, NKX6-1, NLRP6, NLRP7, NLRP8, NLRP9, NMBR, NME2, NOBOX, NONO,
NOP53, NOX4, NPC1L1, NPIPA5, NPIPA9, NPM1, NPS, NPVF, NR1H4, NRN1L, NRSN1, NSA2, NT5DC4, NTRK1, NUDC, NUMA1, NUP210L, NXNL2, NXPH1, OAZ1, ODAD3, OLIG2, OPRD1, OPTC, OR10D3,
OR10Q1, OR10S1, OR10V1, OR10X1, OR10Z1, OR1K1, OR1Q1, OR2D3, OR2K2, OR2M4, OR2T10, OR4C15, OR4C16, OR4C3, OR4K1, OR4K15, OR4N4, OR4X2, OR51G1, OR51M1, OR52E2, OR52N1, OR56B4, OR5V1, OR6B1,
OR6K3, OR6P1, OR8D1, OR8K1, OR8S1, OR8U3, OR9K2, OTOL1, OTOP3, OTP, OTUD6A, OVCH1, OXCT2, P2RX2, P2RX6, P2RY10, P2RY13, P4HB, PADI3, PAGE1, PAH, PAQR9, PARP3, PAX4, PAX9,
PCDHB13, PCDHB4, PCDHB5, PDE10A, PDE11A, PDLIM7, PDXDC1, PDZK1, PET100, PFN1, PFN4, PGC, PGLYRP4, PHACTR3, PHEX, PHF24, PHGR1, PIH1D2, PIWIL3, PJVK, PKD2L1, PLA2G3, PLAAT1, PLEKHA2, PLEKHD1,
PLEKHS1, PLET1, PLPP2, PLPPR5, PLSCR2, PLSCR5, PNLIP, PNLIPRP3, PNRC2, PPA1, PPA2, PPIAL4A, PPIB, PPP1CA, PPP1R10, PPP1R27, PRAME, PRDX1, PRL, PRM3, PRMT8, PRR20E, PRR23A, PRR23B, PRR23C,
PRR30, PRR36, PRR5, PRR7, PRRG3, PRSS16, PRSS27, PRSS37, PRSS53, PRSS55, PSG3, PSG6, PSG9, PSMA6, PSMB11, PSMD2, PSME2, PSPC1, PTAFR, PTCH2, PTH2R, PXDNL, PXT1, QARS1, QRFP,
RAB41, RAET1E, RAN, RAPSN, RASGEF1C, RASL10A, RESP18, RETNLB, RHBDL2, RIIAD1, RIMBP3, RIMBP3B, RIMBP3C, RIMS2, RIPPLY1, RIPPLY2, RLN3, RNASE4, RNASEK, RNF19B, RNF34, ROPN1L, RPAIN, RPL10A, RPL13A,
RPL19, RPL5, RPL6, RPL7, RPL7L1, RPN1, RPN2, RPS11, RPS16, RPS18, RPS19, RPS2, RPS3, RPS5, RPS7, RPS9, RPSA, RRBP1, RSPH10B, RSPO4, RTL4, RTN4RL1, RTP2, RTP5, RUFY4,
S100A5, S100G, S100Z, SAMD15, SAMD7, SARAF, SAXO5, SCAND3, SCGB2B2, SCGB3A1, SCN1A, SCN4A, SCTR, SDR16C5, SELENBP1, SEMA6C, SERBP1, SERP1, SERPINC1, SF3B1, SH2D1B, SH2D5, SIGLECL1, SLAMF9, SLC10A4,
SLC15A5, SLC1A6, SLC22A11, SLC22A24, SLC22A25, SLC35F3, SLC35F4, SLC35G1, SLC40A1, SLC45A1, SLC47A1, SLC4A9, SLC52A1, SLC52A2, SLC6A15, SLC6A19, SLC6A20, SLC6A5, SLC7A10, SLC9B1, SLC9C1, SLCO1A2, SLCO1B1, SLITRK2, SLITRK5,
SLX1B, SMARCE1, SMC1A, SMCO2, SMCO3, SMN2, SMTNL1, SNRNP35, SNX31, SOFU1, SORBS1, SOX3, SOX8, SP7, SPANXB1, SPANXN4, SPATA12, SPDYC, SPDYE3, SPIC, SPINK13, SPINK6, SPMIP10, SPMIP8, SPRY3,
SPSB1, SPTBN1, SPX, SRRM3, SRRM4, SSMEM1, SSX2, ST13, ST8SIA2, STAC2, STRC, SULT1A4, SULT1E1, SUPT6H, SYCE1, SYCE3, SYCP2L, SYNDIG1L, SYNGR4, SYNM, SYT10, SYT6, SYT9, TAF1L, TARM1,
TAS1R1, TBX18, TBX20, TBX22, TCF23, TCL1B, TCP11X2, TDRD1, TDRD12, TEKT5, TENM1, TENM2, TERB2, TEX14, TEX28, TG, TGM5, THSD7B, TKT, TLX3, TM4SF4, TMC2, TMEM121B, TMEM132C, TMEM150B,
TMEM151A, TMEM167A, TMEM190, TMEM207, TMEM225, TMEM233, TMEM244, TMEM252, TMEM35B, TMEM45A, TMEM52B, TMEM54, TMEM74, TMEM74B, TMPRSS11B, TMPRSS11D, TMPRSS11F, TMPRSS12, TMPRSS9, TMSB15B, TNFSF18, TNS1, TNXB, TOMM20L, TP53AIP1,
TP53TG3F, TPH2, TPI1, TPM2, TPO, TRAP1, TREML4, TRIM55, TRIM58, TRIM60, TRIM71, TRIML2, TRPM1, TRPV4, TSACC, TSC22D3, TSNAXIP1, TSSK6, TTC16, TTC17, TTLL2, TUBA3D, TUFM, TXNDC5, UBALD2,
UBE2U, UBL4B, UBQLNL, UGT3A2, UHMK1, UMAD1, UPK1A, UPP1, UQCRC1, UQCRC2, UQCRFS1, URI1, USH1G, USP17L10, USP17L15, USP17L18, USP17L20, USP17L21, UTP11, UTS2B, VCL, VCP, VIM, VIT, VPS35,
VRTN, VSTM1, VWA3A, VWA5B1, VWC2, WDR83OS, WEE2, WFDC10B, WFDC5, WFDC8, WNT16, WNT2, WNT3A, WNT7B, WNT8A, XG, XKR3, XKR6, XKRX, XRCC6, XRN2, YWHAZ, ZAR1L, ZCWPW2, ZFAND6,
ZFHX2, ZFP36L2, ZFP91, ZFR2, ZMYND10, ZNF214, ZNF280A, ZNF280B, ZNF365, ZNF425, ZNF488, ZNF497, ZNF648, ZNF667, ZNF804A, ZNF891, ZP2
